Disease: cerebellar ataxia, neuropathy, and vestibular areflexia syndrome
Species: Homo sapiens
Database: GenCC gene-disease validity submissions
Identifier: MONDO:0013809

Genes (1):
- RFC1 (replication factor C subunit 1): moderate (autosomal recessive, Ambry Genetics)
